Curated Gene Ontology annotations of one organism
Evidence codes: ISS sequence or structural similarity

mitochondrial inner membrane (cellular component, GO:0005743)
- MT-ND3 (NADH-ubiquinone oxidoreductase chain 3): located in, ISS

NADH dehydrogenase (ubiquinone) activity (molecular function, GO:0008137)
- MT-ND3: enables, ISS

mitochondrial electron transport, NADH to ubiquinone (biological process, GO:0006120)
- MT-ND3: involved in, ISS

Organism: Oryzomys palustris
